Kinase: MAPKAPK2 (MAPK activated protein kinase 2)
Species: Homo sapiens
Database: KEA3, ARCHS4.coexp library
Content: genes co-expressed with the kinase across public RNA-seq samples

Co-expressed genes (300):
ABCC1, ABCD1, ABHD17A, ACADVL, ACIN1, AKT1, AKT1S1, ANAPC2, ANKRD52, ANXA11, ANXA6, AP5B1, APH1A, ARAP1, ARFGAP1, ARHGAP4, ARHGEF1, ARHGEF11, ARHGEF18, ARHGEF2, ARL8A, ATXN2L, ATXN7L3, AXIN1, B4GALT5,
BAG6, BAX, BCL3, BCL9L, BLTP2, CANT1, CAPN15, CAPNS1, CARM1, CCDC71, CDC37, CEBPB, CENPB, CHMP4B, CHPF2, CICP5, CLASRP, CLCN7, CLUH, CMTR1, CNOT3, CPSF7, CSK, CSNK1G2, CTDNEP1,
CTDSP1, CTSD, CTSZ, DAPK3, DAZAP1, DCAF15, DIAPH1, DLST, DNAJC5, DNASE1L1, DNM2, DOT1L, DUX4L17, DUX4L37, DUX4L46, DVL1, EFHD2, EHBP1L1, EHD1, EIF4G1, ELF4, ELK1, EML3, ENGASE, ERF,
ERGIC1, ESRRA, FAM120A, FBRS, FLII, FLNA, FMNL1, FOSL2, FURIN, GAK, GANAB, GAS2L1, GMIP, GNAI2, GNB1, GNB2, GRAMD1A, GRINA, GRK2, GRK6, GRN, GSK3A, HDAC10, HDAC7, HDGF,
HIRA, HLA-A, HLX, HNRNPL, HNRNPUL1, HNRNPUL2, HNRNPUL2-BSCL2, IGF2R, IL4R, IMPDH1, INO80E, INPPL1, INTS1, IRAK1, ISY1-RAB43, KDM5C, KHNYN, KLF13, KLF16, KMT2B, KRT8P27, LAMP1, LASP1, LENG8, LGALS9,
LILRB2, LMF2, LRP10, MAF1, MAFK, MAN2B1, MAP2K2, MAP3K11, MAP3K3, MAP7D1, MARK2, MBD2, MCL1, MED15, MED25, MEF2D, METRNL, MFN2, MGAT1, MGAT4B, MINK1, MKNK2, MLLT6, MOGS, MSN,
MTA2, MVP, MYH9, MYO9B, NACC1, NADK, NANOGP7, NBEAL2, NCOR2, NECTIN2, NELFB, NFE2L1, NFKB2, NIBAN2, NOP53, NOP9, NUCB1, OGDH, OGFR, OR10AH1P, PACS1, PACSIN2, PARP10, PBX2, PCNX3,
PFKFB3, PGAP6, PHC2, PHRF1, PIEZO1, PIM3, PITPNM1, PKN1, PLEKHG5, PLEKHM2, PLEKHO1, PLEKHO2, PLXNB2, PNPLA6, PPP1R12C, PPP1R18, PPP1R9B, PPP6R1, PPTC7, PRKACA, PRKCD, PRKCSH, PRRC2A, PRSS46P, PSAP,
PTPA, PTPN1, PXN, RAB1B, RAB35, RAB5C, RAPGEF1, RARA, RAVER1, REPIN1, REXO1, RNF19B, RPL28, RPS6KA4, RXRA, SART1, SBF1, SBNO2, SCAF1, SDF4, SEC16A, SEC61A1, SEPTIN9, SF1, SF3A1,
SH3BP1, SH3BP5L, SLC15A3, SLC16A3, SLC2A4RG, SLC38A10, SLC39A7, SLC66A2, SLC6A6, SMARCD2, SMCR8, SMG5, SNRNP70, SOCS3, SPI1, SRC, SRF, ST6GALNAC6, STAT5B, STAT6, STK10, STK11, STK40, SUN2, SUPT6H,
SZRD1, TAOK2, TAP2, TATDN2, TCIRG1, TFE3, TGFB1, TICAM1, TLE5, TLN1, TMEM259, TNFRSF1A, TNFRSF1B, TNIP1, TRAF7, TRIM25, TRIM8, TRIP10, TYK2, U2AF2, UBALD2, UBE2Z, UBTF, UNC93B1, UNC93B8,
UPF1, USF2, USP19, VASP, VPS37C, WDR1, WDR81, WDTC1, XAB2, XPO6, YKT6, ZBTB7B, ZDHHC5, ZDHHC7, ZDHHC8, ZFAND3, ZMIZ2, ZNF316, ZNF513, ZNF598, ZNF710, ZNF787, ZNF865, ZSWIM8, ZYX
